Gene list: Fetal Development-L1-Retinal Pigment Cells
Species: Homo sapiens
Database: Enrichr library Azimuth 2023
Set type: marker genes of a cell type
Resource: https://azimuth.hubmapconsortium.org/

Genes (9):
- BEST1 (bestrophin 1)
- RPE65 (retinoid isomerohydrolase RPE65)
- SLC38A11 (solute carrier family 38 member 11)
- PMEL (premelanosome protein)
- LINC00276 (long independently transcribed non-coding RNA 276)
- TYRP1 (tyrosinase related protein 1)
- TYR (tyrosinase)
- COL8A1 (collagen type VIII alpha 1 chain)
- RP11-690J15.1
